# copper ion binding

Organism: Pseudomonas aeruginosa PAO1
Source: Gene Ontology annotations
Aspect: molecular function
Evidence codes: IBA biological aspect of ancestor; IEA electronic annotation; IMP mutant phenotype

Binding to a copper (Cu) ion.

Genes annotated directly (3):
- PA1549 (cation-transporting P-type ATPase): enables, IBA
- PA3920 (metal transporting P-type ATPase): enables, IEA; IBA
- azu (azurin): enables, IMP PMID:14758526; IEA; IBA

Genes annotated directly: enables, IEA (9):
coxB, cueR, cyoA, nosZ, PA0107, PA2807, PA3768, pcoA, pcoB

Identifier: GO:0005507
Synonyms: copper binding
Parent terms: is a transition metal ion binding
